Set: Salivary Gland-nk Cell
Species: Homo sapiens
Database: Enrichr library Tabula Sapiens
Set type: marker genes of a cell type
Resource: https://tabula-sapiens-portal.ds.czbiohub.org/

Genes (100):
AREG B2M BTG1 CCL4 CCL5 CXCR4 EEF1A1 EIF1 FAU FOS GNLY H3-3B HLA-A HTN1 HTN3 IL7R MT-ATP6 MT-CO1 MT-CO2 MT-CO3 MT-CYB MT-ND1 MT-ND2 MT-ND3 MT-ND4
NACA NKG7 PRB3 PRB4 PTMA RACK1 RPL10A RPL11 RPL12 RPL13A RPL14 RPL15 RPL18 RPL18A RPL19 RPL21 RPL23A RPL26 RPL27A RPL28 RPL29 RPL3 RPL30 RPL32 RPL34
RPL35 RPL35A RPL36 RPL37 RPL37A RPL38 RPL39 RPL41 RPL5 RPL6 RPL7A RPL8 RPL9 RPLP1 RPLP2 RPS11 RPS13 RPS14 RPS15 RPS15A RPS16 RPS18 RPS19 RPS2 RPS20
RPS21 RPS23 RPS24 RPS25 RPS27 RPS27A RPS28 RPS29 RPS3 RPS3A RPS4X RPS5 RPS6 RPS7 RPS8 RPS9 RPSA SRGN STATH TMSB10 TMSB4X TPT1 TXNIP UBA52 ZFP36L2
